GTEx AdiposeTissue 20-29 vs 40-49
Homo sapiens, Harmonizome dataset GTEx Tissue-Specific Aging Signatures

aging signature described by "GTEx [Tissue] [Background Age] vs [Sample Age]" (Genotype Tissue Expression)

Set type: tissue sample
Association: gene-tissue sample associations by differential expression of gene across tissue samples
Measurement: gene expression by RNA-seq

Increased expression (250):
EYA4, RADX, LMO3, PYHIN1, PTCHD4, ABCB5, ZMAT3, BEX5, GAS6-DT, GALNT8, EDA2R, SETDB2, ZC2HC1A, CPEB1, UAP1L1, GATD1-DT, FGD6, ZFP37, ZBTB25, SYT15, METTL14, SAXO4, ABCG2, SLC9A7, ACSL6-AS1,
ZNF717, ZNF284, TNS2-AS1, CIITA, TLK1, ASXL3, SPATA18, GIMAP2, MAP3K12, IFIT2, EFCAB7, TUBG2, TSC22D1-AS1, TRAPPC2, RNASEL, CEP44, CROT, CEP120, RCBTB1, TGM5, ZNF525, LNCTAM34A, WDFY3-AS2, ATP10D, LRRC37B,
LOC124900964, VPS13C, ZNF736, MEAK7, TNFRSF14, RPL13AP26, HLA-DPB1, SLC25A30, C2CD5, NUGGC, SLC35E3, ZNF836, LINC01558, ASB16-AS1, HLA-F-AS1, PLXDC2, SNRNP48, PCNX2, CYP4V2, ZNF44, CCDC30, DDB2, CEP162, VILL, LDAF1,
ATM, PABIR2, CHIC1, OSBPL7, HLA-DRA, CCDC9B, LRIG2, SPAG8, LINC02894, INPP5B, SFI1, SFT2D2, ZNF675, FLJ46284, MARVELD1, ZNF766, MISP3, ZNF816, C19orf44, GRAMD2B, TVP23C, LINC00924, EPG5, KBTBD3, SCAMP5,
MS4A14, RABL2A, CD74, TBX19, ARMCX1, IKBKB, LINC00294, SPATA7, HPS4, PRCD, GPAA1P2, IQUB, DUBR, MAT2B, RBM43, KRABD4, IRF3, TDRD6, LAT, FMO4, FMR1, ZNF624, CP, MIR34AHG, ZNF585A,
ZNF785, ZBED8, CCDC112, DEPTOR, HSPBAP1, NIPAL2, N4BP2L2-IT2, USP27X-DT, RUNX1T1, ERCC6, KLHL28, UBN2, TRIM38, ZNF439, RASSF9, GAS6, IRAK1BP1, PPM1K, STAT2, TMEM44, ZMYM6, CNNM1, HLA-DPA1, THAP5, ZNF780A,
C12orf76, POLR2M, ZFP14, CDKN2A, ACYP1, FCHSD1, SEMA3E, TLE6, SLF1, HAGHL, RPS27L, ZDHHC15, CCDC14, ZNF623, CYP2U1, LPCAT4, PLCXD3, HLA-DQA1, ZMYM1, ZNF345, LCA5, ABRAXAS1, MORN3, GPRASP3, SMCO3,
FCHO2, GOT1-DT, ZNF223, PCDHB10, VPS41, RABGAP1L, MARVELD2, ZNF616, SPIN4, NALCN, STARD5, ARHGAP44-AS1, RERG, LINC02696, FRA10AC1, LRCH3, ZNF226, SP5, DGKE, ZNF224, ZNF84, APH1B, ZNF737, ZNF443, FAM117B,
LINC01354, NR2F2, BBS7, C14orf132, HNRNPA1L2, RIPOR3, RIMKLA, ANAPC4, UBA6-DT, ZNF619, ZNF506, FAM76B, DMAP1, ZNF273, ZNF280D, RPS6KA6, POC5, CIRSR, MCF2, EIF3J-DT, NFYB, ZNF519, SCN1B, ZDHHC7, RESF1,
TRAPPC11, BROX, BTN2A2, CARF, ZBTB18, DUXAP8, HLA-DRB1, DNAJB6P1, PIAS1, ZSWIM5, CAPS, ALG10B, VAMP1, ZBED5, CASP10, FBXL2, TRPC1, MLH3, TBX21, KIAA1755, ETAA1, ZNF844, SKIC3, FAM111A, CIT

Decreased expression (250):
TUBB6, AK2, CDC42EP4, ALAS1, CS, GINS3, FGFRL1, XRCC6, NRBF2, LRRC41, VEGFA, UQCRFS1, DLST, ILF2, FURIN, GGCT, WIZ, ASS1, SURF4, SLC25A33, CLDN2, AKT1, LSM12, SLC16A7, SMIM12,
GRPEL1, PRELID1, CDKN2C, TUBB4B, TTC36, CLUH, MAIP1, PUF60, FNDC4, ANKRD53, LETM1, MRPL14, CSPG4, AFG3L2, EEF2, MTA2, PMPCA, AHCYL1, NDUFS2, TLNRD1, ATP5F1B, KCTD20, CAMK1, ACOT2, MRPS2,
COPS3, KCNE5, PRRC2A, CCNH, PFDN2, SLC25A3, PGM3, GLUD2, CDK16, POM121, PPP4C, PLCXD1, MRPS28, MALSU1, SHMT1, GART, SDHB, TMEM52, EMC6, UQCRC2, MRPS17, MRPS18A, ATP5MC3, EFTUD2, EIF4G1,
C1QBP, UBAP1, STK40, CYB5A, MRPL36, CSPG5, MRPS7, FH, CIB1, IDH3A, ARPC5L, HCAR2, NWD2, MRPL4, AAR2, GCSH, SDHAF2, RASD1, LSM1, PCCA, GALNT2, SIK2, PPM1G, PDHA1, CHP1,
SLC25A44, PGM1, PRDX6, TIMM50, G0S2, ETFA, PEX5, MT1A, THAP4, LONRF3, RPLP2, POLDIP2, UAP1, DLAT, SNRPB, MLF2, DYNLL2, RIPK1, NOC2LP1, LPIN2, RTL6, TOMM22, APMAP, TUFM, NOP16,
GPAT3, MAPKAPK2, IFNGR2, OGDH, SNHG29, HAS2, IRS1, UBB, WDR82, AK4, YWHAG, TIMM8A, FASN, CYC1, COX5A, CSNK1D, PLOD2, IDH2, PRCC, NCBP2AS2, LY6K, COL4A1, ANGPTL4, PRKACA, ATG101,
ADAMTS15, MCAT, PGRMC1, FPGS, LRRC59, TUBA1C, NDUFA6, DCUN1D5, CLPTM1, PPIF, MRPL12, SLC25A5, HADH, UQCRH, POMC, AMMECR1L, PITRM1, NUP88, PHF5A, TSFM, GSK3A, WDR77, MTX1, TOMM40L, LDLRAD3,
STRAP, RANBP1, TINF2, NDRG4, STOML2, SRSF9, NKIRAS2, ELP5, HCAR3, NGRN, HADHA, SLC1A5, ATP5MG, ABCF1, PTRH1, H2AX, POLR1E, DDX28, GSPT1, SF3B4, NDUFAB1, GLRX5, ECEL1, GHR, HNRNPAB,
ELOA, HADHB, SCO1, MRPS11, ETF1, LRIG1, EIF6, HSPA9, UTP4, MARCHF5, FERMT2, MIEF1, ATP5F1C, CSNK2A1, TJP2, FCN2, VCP, POR, EID2, CTSL, UTP11, CDC42EP2, TUSC1, FAM20C, OXCT1,
FBH1, ALYREF, COX7A2, MRPL47, MRPS22, BYSL, LPCAT3, ISG20L2, CRLS1, CEBPB, CCT7, SEPHS2, KHSRP, VDAC2, ZFYVE9, DBI, RPIA, IQSEC3, CRK, GTPBP4, YWHAE, EIF5A, DERL1, KIAA0232, COX10
